Organism: Homo sapiens
Source: ChEA3 tissue library, other lower GI
Content: genes co-expressed with the factor in samples of this tissue

Co-expressed genes (300):
GPBP1, ZNF141, ZDHHC21, TOGARAM1, SENP6, SP4, PPIP5K2, N4BP2L2, ZNF644, PTBP2, ACVR2B, ZNF624, NSD3, NUP58, MATR3, RIF1, CHML, VEZT, ZNF594, ZNF510, APPBP2, PCM1, ZNF84, ZNF678, SCAF11,
UBE3A, KANSL1L, USP33, BRWD1, TBL1XR1, BCLAF1, ZNF638, DMTF1, MAP4K3, CHD1, TRIM23, FANCM, RP11-47I22.4, MIB1, CEP85L, CAND1, ZNF709, NHLRC2, BRAF, ZBTB44, RFTN2, ZMYM2, PTAR1, HECTD2, STAG2,
SAMTOR, ZGRF1, ATF7IP, ZBTB37, SLK, PCNX4, MRPL42, CPSF6, FUBP1, SMC6, XPO1, ZFP62, DCP2, MBTD1, SMARCAD1, GPR180, RP11-536C10.3, RICTOR, RUFY3, MED13, PAPOLG, SNX13, SPAG9, ZNF148, ITCH,
CACUL1, SF3B1, ZNF782, UBA6, PDIK1L, HFM1, MARCHF7, SMAD4, CH17-64J14.4, ALG10B, SCFD1, CASD1, TAS2R20, ZNF33A, WHAMMP2, DHX15, UBE2W, ZNF484, USP37, G2E3, ZNF112, MON2, BRWD3, SPAST, ATAD2B,
HACE1, SNX14, ZNF780B, SP3, ZNF207, ZNF229, DNAJB14, THOC1, DCAF16, RBM26, ZC3H11A, ZNF292, NPAT, ZBED8, ARL5B, BIRC2, ZBTB11, CEP95, N4BP2, KLHL7, DZIP3, ZIK1, TRIM33, REST, TASOR,
FBXO3, ZNF354C, ZNF300, NCBP1, TAFA2, AC073052.1, KLHL28, ZNF721, YOD1, PDE7A, ZNF493, TIA1, MTMR7, ORC2, HECTD1, PTPN4, PIK3C3, C9orf72, ZZZ3, FEZ2, NUFIP2, ZNF248, PEG3, FNBP1L, ZDHHC17,
NKTR, ZNF12, RP11-437B10.1, SLC35A5, MORC3, ZNF235, CARNMT1, ZNF441, TUBE1, AQR, XPO4, RCBTB2, RLF, BMPR1A, ZNF736, ZNF24, PHIP, CTD-2245F17.3, ZBTB41, AEBP2, GTF3C3, ZNF33B, ZNF280D, ANGEL2, ATP7A,
LNPEP, EFCAB7, RC3H1, RASA2, MRE11, PDS5A, DDX6, DDX17, INTS6L, ARHGAP19, RASA1, ZNF711, PTCD3, SLC35F5, PUS7L, RANBP6, CARF, CHIC1, VPS54, RNF138, ZNF107, SMAD5, ZNF17, MAP3K2, ZMYM1,
ZMYM5, IQCB1, RGPD6, HAUS6, WDR36, SMARCA5, PHC3, TAS2R64P, LTN1, AGPS, ICE2, DDHD2, DNM1L, ZFP30, AP000866.1, KLHL9, RANBP2, RC3H2, TMEM168, KTN1, APPL1, PPP6R3, CLK4, HCFC2, ETNK1,
ZNF260, ZNF253, TAF2, SMCHD1, TAS2R14, HNRNPLL, ZFP1, ELMOD2, STAM2, GPR137C, RBAK, ZFYVE16, ETAA1, GEN1, PRDM5, SEPTIN7, LRP6, EPM2AIP1, PKN2, FPGT, WDR3, AGTPBP1, NEDD1, ZNF627, DICER1,
RGR, JMJD1C, ZNF37BP, RUFY2, RBM12B, WDR35, TOP2B, TRPM7, POLI, THOC2, GPR85, CCNT2, ZNF254, ZNF227, DNTTIP2, POU2F1, CAPN7, SMC5, LATS1, EIF4E, MAP3K1, UGGT2, PHF3, PIGN, ZNF75D,
MTBP, SFPQ, LRRC40, OGT, TMEM106B, EML5, OXR1, NAA25, BAG4, CRBN, DCUN1D1, HECW2, PGAP1, PPM1D, MTX3, ZNF420, SLC35A1, SLC30A6, RAD21, CNOT7, ZFAND4, GGNBP1, SYCP1, ZNF443, FBXL4

Transcription factor: ZNF418 (zinc finger protein 418)
